Organism: Drosophila melanogaster
Source: FlyEnrichr library KEGG 2019
Set type: genes taking part in a curated pathway

Genes (65):
- Sil1 (Sil1 nucleotide exchange factor)
- CG42383 (uncharacterized protein)
- SkpB (SKP1-related B)
- CG9175 (uncharacterized protein)
- CG5885 (uncharacterized protein)
- Hsp83 (Heat shock protein 83)
- CG7945 (uncharacterized protein)
- hep (hemipterous)
- Gint3 (GDI interacting protein 3)
- GCS2alpha (Glucosidase 2 alpha subunit)
- CG31528 (uncharacterized protein)
- CG13426 (uncharacterized protein)
- CG5510 (uncharacterized protein)
- alpha-Man-Ib (alpha-Mannosidase class I b)
- S2P (site-2 protease)
- SkpF (SKP1-related F)
- CG1317 (uncharacterized protein)
- Hsp110 (Heat shock protein 110)
- Stt3A (Catalytic subunit 3A of the oligosaccharyltransferase complex)
- bsk (basket)
- TER94 (Transitional endoplasmic reticulum 94)
- Hsp70Ab (Heat shock protein 70 Ab)
- Grp170 (Grp170 co-chaperone)
- SkpE (SKP1-related E)
- eff (effete)
- Hrd3 (HMG-coA reductase degradation 3)
- Gp93 (Glycoprotein 93)
- park (parkin)
- Xbp1 (X box binding protein-1)
- Hsp70Aa (Heat shock protein 70 Aa)
- CaBP1 (calcium-binding protein 1)
- Sec63 (Secretory 63)
- sordd2 (suppression of retinal degeneration disease 1 upon overexpression 2)
- PEK (pancreatic eIF-2alpha kinase)
- Atf6 (Atf6)
- CG30156 (uncharacterized protein)
- Svip (small VCP interacting protein)
- Ostgamma (Oligosaccharide transferase gamma subunit)
- Roc1b (Regulator of cullins 1b)
- DnaJ-H (DnaJ homolog)
- Sar1 (Secretion-associated Ras-related 1)
- eIF2alpha (eukaryotic translation initiation factor 2 subunit alpha)
- prtp (pretaporter)
- Ube4B (Ubiquitination factor E4B)
- SkpC (SKP1-related C)
- CG3061 (uncharacterized protein)
- Plap (Phospholipase A2 activator protein)
- SkpA (SKP1-related A)
- Cnx99A (Calnexin 99A)
- p47 (p47)
- Ero1L (Endoplasmic reticulum oxidoreductin-1-like)
- SkpD (SKP1-related D)
- CG18132 (uncharacterized protein)
- OstDelta (Oligosaccharide transferase Delta subunit)
- Stt3B (Catalytic subunit 3B of the oligosaccharyltransferase complex)
- Ost48 (Oligosaccharyltransferase 48kD subunit)
- Sec24AB (Secretory 24AB)
- GCS1 (Glucosidase 1)
- Uggt (UDP-glucose-glycoprotein glucosyltransferase)
- Roc1a (Regulator of cullins 1a)
- wbl (windbeutel)
- Ask1 (Apoptotic signal-regulating kinase 1)
- CG33303 (uncharacterized protein)
- Cul1 (Cullin 1)
- CG13887 (uncharacterized protein)

Set: Protein processing in endoplasmic reticulum
